Organism: Homo sapiens
Source: Harmonizome dataset Pathway Commons Protein-Protein Interactions
Set type: interacting protein
Association: protein-protein associations from low-throughput or high-throughput protein-protein interaction data
Measurement: association by data aggregation

Genes (18):
- BAMBI (BMP and activin membrane bound inhibitor)
- SMAD9 (SMAD family member 9)
- NRAS (NRAS proto-oncogene, GTPase)
- PCSK6 (proprotein convertase subtilisin/kexin type 6)
- SMAD1 (SMAD family member 1)
- FKBP1A (FKBP prolyl isomerase 1A)
- SMAD2 (SMAD family member 2)
- LEFTY2 (left-right determination factor 2)
- RRAS (RAS related)
- LEFTY1 (left-right determination factor 1)
- SMAD3 (SMAD family member 3)
- CER1 (cerberus 1, DAN family BMP antagonist)
- HRAS (HRas proto-oncogene, GTPase)
- MAP3K7 (mitogen-activated protein kinase kinase kinase 7)
- ACVR1C (activin A receptor type 1C)
- ACVR1B (activin A receptor type 1B)
- FURIN (furin, paired basic amino acid cleaving enzyme)
- MAP3K7CL (MAP3K7 C-terminal like)

Set: NODAL
nodal growth differentiation factor. The protein encoded by this gene is a member of the TGF-beta superfamily. Studies of the mouse counterpart suggested that this gene may be essential for mesoderm formation and subsequent organization of axial structures in early embryonic development. [provided by RefSeq, Jul 2008] (NCBI Entrez Gene Database, 4838)
Link: http://www.ncbi.nlm.nih.gov/gene/4838
